Transcription factor: TIGD2 (tigger transposable element derived 2)
Species: Homo sapiens
Database: ChEA3 tissue library, prostate
Content: genes co-expressed with the factor in samples of this tissue

Co-expressed genes (300):
HPF1 BBS7 MBLAC2 TRIM23 TXNRD3 ZBED8 AGA COQ2 AGGF1 PGM2 PRMT9 CAAP1 TRMT10A LYPD8 RARS1 GTF2E1 GTF2A1 KDM1B GPAM ATPSCKMT FAM114A2 ZNF287 TIGD6 GRSF1 HTR2C
MRPL1 GFM2 RGS9BP RAD17 TRMT10C TBCA ZBTB33 MOCS2 RABL3 TIMMDC1 CCDC126 ZNF879 TRUB1 MRFAP1 PRRG1 MRPS27 TCAIM TPI1P2 NUDT16L2P MAGEF1 CFAP184 C5orf15 EID1 NUDT12 THNSL1
ENOPH1 C5orf24 CYP2C19 ELMOD2 IPO11 FAF2 TRAM1L1 OLA1 ARFIP1 G3BP2 OSBPL11 UMPS COPS4 ATG4A KLHL8 CCDC87 DLD HSF2 HADH POC5 PCCB IFT70A YWHAE MIER3 BTF3
SMIM13 ACTR8 SMN2 CYP2C18 MFAP3L GHITM MSL3B FBXO28 RANBP6 PELO KDM6A MTFR1 SCOC VAMP7 ZBTB6 IMMT PIK3R4 PDHB GTF2H2C SSX2IP DCK GTF2H2B HSDL2 RCN2 CAPRIN1
MTPN ETFA RMND5A PPAT FRG1BP CDS1 FBXO45 NOA1 FECH DHX29 NECAP1 THAP10 ZSCAN16 ZKSCAN4 TBCCD1 MFAP3 CCDC121 MME TSPYL1 TAF9 HARS2 PCYOX1L NUP54 CCDC110 CSPG5
C6orf120 ASTE1 CCNG1 DCTN4 PTER TSNAX RP11-341B24.3 OGDH TRMT1L SUCLG2 DTWD2 MARS2 HBS1L KRT8P12 OXSM RPF1 DHFR DCUN1D1 LARS2 PPID VDAC1 ZNF770 PTCD2 JADE3 ABHD10
RPL22L1 MAGEA6 YWHAG PRPS1 ATP6V1A SERBP1 MRPL44 MTCH2 MRFAP1L1 GSK3B SERF1B CNOT6 PRKACB PEX12 GTF2H2 NCBP2AS2 CDC23 TIMM8A DBR1 FYTTD1 XTBD1 FAM53A ZNF658B MICU3 C9orf43
STXBP5L CPNE3 CSNK1G3 BBS10 FIGNL1 LDAH NCAM2 BARD1 BROX ZNF138 MACIR SFXN1 MAGEE1 SMIM15 ERI2 ARL6 SAYSD1 PDK3 ASNSD1 VPS37A RAD23B SHBG SSB GLE1 RP11-498E11.2
AMMECR1 RCHY1 SRR ALOX15 CISD2 CYREN GDF9 TCP1 FBXL17 POLR3B APEH COX17 PPP6C ISOC1 RMI1 NLRP2 RNF6 ACAD9 CSAG1 MAGEA2B THUMPD3 NCBP2 FAM120AOS KIFBP MPP2
POLR2B ZCCHC10 UFL1 RAB10 TOB2P1 E2F3 FAM218A WDR88 IFT56 MAGEA3 ATPAF1 HOMER1 SLF1 C11orf71 GSC G3BP1 EPRS1 FAM199X C2orf76 PNPO ISCA1P1 ORC5 MICU2 FARSB FASTKD1
SMIM20 VBP1 PIGW KIAA1586 CCT2 LGI2 RBM18 CNOT7 MRPL47 COPS3 STRBP RUVBL1 PLAA ANAPC13 GSPT2 PIK3CB MIS12 PUS3 NETO1 MRPL30 DNAJC19 CTR9 C4orf46 ANKRD18EP SPRTN
GTF2E2 OPA1 ETFDH GRPEL2 ZBED8L THAP9 LRRC8D ABHD6 SPIN2B RTN4IP1 HSPA4 PMS2 PDHX MED7 SEC61A1 UBE3C CCDC51 CPSF3 LNP1 PPP3CA UQCC5 KLHL9 LNX2 PEX19 ZNF232
